# amino acid import across plasma membrane

Organism: Drosophila melanogaster
Source: Gene Ontology annotations
Aspect: biological process
Evidence codes: IDA direct assay; IMP mutant phenotype; ISS sequence or structural similarity

The directed movement of an amino acid from outside of a cell, across the plasma membrane and into the cytosol.

Genes annotated directly (4):
- CG16700 (uncharacterized protein): involved in, ISS PMID:42067646
- CG4991 (uncharacterized protein): involved in, IMP PMID:42067646
- slif (slimfast): involved in, IDA PMID:14505573
- tadr (torn and diminished rhabdomeres): involved in, ISS

Further genes annotated to more specific terms (14):
- bdg (bedraggled)
- CD98hc (CD98 heavy chain)
- CG15279 (uncharacterized protein)
- CG1698 (uncharacterized protein)
- CG43066 (uncharacterized protein)
- CG4476 (uncharacterized protein)
- CG5535 (uncharacterized protein)
- CG7255 (uncharacterized protein)
- CG8850 (uncharacterized protein)
- GlyT (Glycine transporter)
- ine (inebriated)
- List (Lithium-inducible SLC6 transporter)
- NAAT1 (Nutrient Amino Acid Transporter 1)
- Ntl (Neurotransmitter transporter-like)

Identifier: GO:0089718
Synonyms: amino acid import into cell
Parent terms: is a amino acid transmembrane transport; is a import across plasma membrane
Child terms with annotated genes: L-arginine import across plasma membrane (3); L-leucine import across plasma membrane (1); glycine import across plasma membrane (11); L-alanine import across plasma membrane (1)
